DNA catabolic process
Xenopus tropicalis, Gene Ontology annotations

The cellular DNA metabolic process resulting in the breakdown of DNA, deoxyribonucleic acid, one of the two main types of nucleic acid, consisting of a long unbranched macromolecule formed from one or two strands of linked deoxyribonucleotides, the 3'-phosphate group of each constituent deoxyribonucleotide being joined in 3',5'-phosphodiester linkage to the 5'-hydroxyl group of the deoxyribose moiety of the next one.

Identifier: GO:0006308
Synonyms: DNA breakdown; DNA catabolism; DNA degradation
Parent terms: is a DNA metabolic process; is a nucleic acid catabolic process
Child terms with annotated genes: apoptotic DNA fragmentation (6)
Aspect: biological process
Evidence codes: IBA biological aspect of ancestor; IEA electronic annotation

Genes annotated directly (5):
- dnase1l1.2 (deoxyribonuclease-1-like 1 gene 2): acts upstream of or within, IEA
- LOC116406574: involved in, IBA
- mus81 (MUS81 structure-specific endonuclease subunit): acts upstream of or within, IEA
- rexo4 (REX4 homolog, 3'-5' exonuclease): involved in, IBA
- trex2 (three prime repair exonuclease 2): involved in, IBA

Genes annotated directly: acts upstream of or within, IEA | involved in, IBA (5):
dnase1, LOC100497175, dnase1l1, dnase1l2, dnase1l3

Further genes annotated to more specific terms (6):
dicer1 dffb dnase2 dnase2b exog endog
